Factor: CASZ1 (castor zinc finger 1) (part 3 of 3)
Species: Homo sapiens
Database: GTRD 20.06
Method: at least one ChIP-seq meta-cluster of the factor in the promoter, -1000 to +100 bp from the transcription start site

Bound genes, continued:
SLFN12, CYP26A1, FAM47E-STBD1, ZKSCAN4, SLC29A4, ENSG00000271857, PLEK2, LINC01011, CAV1, C4orf46, CCT5, ZC3H11A, CLPP, AC012313.9, CNKSR3, DNMT3B, MALSU1, ZNF530, TMOD2, RN7SKP288, POU3F1, ENSG00000269921, DLG2, SPART-AS1, RPL17P29,
KIAA2012-AS1, CTB-30L5.1, MRTO4, RGCC, TEX2, ASPHD1, OVOL1, VAMP7, IPO11, SULF1, RIMOC1, ABL2, FHIP1A, PMP22, ENSG00000269859, UAP1L1, FAT1, TEX47, BIRC2, AC007405.3, CCNB3, DIPK1C, ENSG00000273299, FAM43A, ENSG00000264488,
ART5, SFXN5, FAM3C, BCS1L, ENSG00000231770, PDIA5, SLC4A11, LOC100421141, ZNF850-DT, CUEDC1, RHOBTB3, AC005609.4, POPDC1-AS1, LOC105370103, CPZ, ID2, KCNK3, SNORD42B, RAB5C, DYNC1LI2, ZNF436-AS1, PLXNA4, LRRC3B, BRCA2, LMAN2,
ZNF551, COL8A2, RAB11FIP3, HMG20A, MAU2, PIK3CG, ATP2A3, NCOA2, MIR6068, DCTN1, SOWAHA, ENSG00000260572, ENSG00000253688, LMO2, FLRT3, IL15, SEPTIN11, TRIM47, JMJD1C, ZNF74, SNRPD3, TBX1, DUS3L, SLCO2A1, NKD1,
IFT140, SUSD5, ZW10, XIRP2, RIN2, ENSG00000255104, RGS20, ATP5MF, ZNF567, ZNF606-AS1, RPS2, HDAC5, CAPG, VOPP1, ZNF225-AS1, DCP1B, CRYBG1, RPP30, LINC00601, AC009269.5, ZNF260, ENSG00000237092, FDPS, EIF5, RASSF5,
SETBP1, EML5, MAP3K7CL, UBE2L3, EDC3, ETFDH, KANSL3, WDPCP, EIF4EBP1, ENSG00000273062, DCXR-DT, FSD2, NFIB, ZFPM1, CEP162, NUCB1-AS1, STK17A, CEP104, ARMC1, NIN, GAS5, GPR27, FNTB, RALBP1, CRAT37,
TOE1, FGD4, KCNJ4, RGMB, CAB39, ADAMTS17, C12orf76, DRD2, ENSG00000248105, RACK1, PPM1L, PCDHGC4, RFC3, ENSG00000280331, VTRNA1-1, ENSG00000227817, LOC124904039, ZBTB8B, RSRC1, QTMAN-AS1, STXBP6, KLRG1, RGS9BP, LINC02017, SNORD12C,
ELP3, RUSC2, SNORA78, ZNF385D-AS2, ENSG00000264443, ZNF583, DHX16, AC022113.1, CFAP99, HOXB-AS3, RPL13, PYGO1, CUL2, ADHFE1, CHILL1, MTTP, USP27X-DT, FAM174C, SNX11, PRICKLE2-AS3, SLC25A37, LINC02044, TRPM3, CNTNAP2, RN7SL738P,
AP2M1, TRUB1, MATCAP2, AC242426.2, AC103702.1, MOK, SSR2, AKAP13, DMTN, AHNAK2, STPG1, SLC35D3, PRDM11, CPM, RUBCN, EYA4, CLPSL1, SRCIN1, PABPC4, KBTBD6, RAB3IP-DT, FSCN2, LMO3, GPR155, EXTL3,
GSTO2, AHCTF1, GNAS, SAP130, LOC105375635, CLDN6, DBX2, RPUSD2, AL138812.1, SEC31A, GRIA2, EMX2OS, AL031848.1, PRKG1, FRMD6, FGF19, LINC02205, KCTD16, VASP, AL627171.1, AC016738.1, ENSG00000278144, STEAP1B-AS1, ENSG00000166272, RBM20,
AC008443.4, LOC102723834, SLC10A4, M1AP, SOS1, NICN1, POFUT1, MPI, LRRC7, CENPC, TBC1D19, LZTS1, ABCA5, NOS3, GBP1, CHML, HOXB2, CAPS2, SERTAD3-AS1, RHOJ, TMTC3, COG1, FEZF1, GLB1L2, RAB12,
PRLR, LYPLA2, C3orf18, ENSG00000261717, RNU4-41P, ZNF277, AUTS2, ANKRD34B, MEX3A, B4GALNT2, UBTF, CYP2J2, TIPE3, AC093248.1, RASSF8, POLD4, ALG3, AC011257.1, LINC03040, LOC101928782, TTC1, QTRT2, CLCN3, RNU6-908P, AC005393.1,
ZNF516-AS1, UACA, TBKBP1, ENSG00000258285, SCTR, DPY19L4, KCND3, CHRAC1, ANTXR2, ZNF485, PRKN, TNIK, MZT2A, CRYBG3, STARD10, SDAD1, PLXDC1, GAB1, PRRC2B, RRAS2, PARP12, TAFA4, USB1, ENO2, TBXT,
GARS1, COQ8B, DPH1, TMEM11, SPTBN4, RPS3A, TRAF1, RAB6B, ERC1, TMEM258, CDHR3, RPL37A, CSDE1, ISOC2, KIAA1586, CHD2, TMEM38B, LYPLAL1, B4GALT7, PHF12, RBFA, ZNF341-AS1, ENSG00000280987, RALGAPB, MMP25,
ZNF570, JAKMIP1, NANOS3, KICS2, SLX4IP, RPL12, PRKD3, SDC2, DQX1, ZNF45, FAM110B, TSEN34, TRIM13, CRAT, ENSG00000203706, MSANTD4, TEX55, IFFO2, LRRC32, POLR1H, CDC45, MAPRE2, PRMT3, PRICKLE2, HAPSTR2,
CDH13-AS2, HES2, NUCKS1, COX14, PAX5, DGKE, DKFZP434A062, ENSG00000229140, MARCOL, GNA15-DT, TBCCD1, ENSG00000258256, ENSG00000227141, ZNF10, ENSG00000237193, MICAL2, TMC5, MIR320A, NKX2-5, NTRK2, AL691432.2, XPO6, PLAUR, HAUS3, RBM15B,
IFITM2, FHL1, ARHGAP24, RBM33, RNU6-411P, IGLV5-45, AC010198.1, ARHGAP12, NQO2, UBXN2A, PGGT1B, PTAR1, ZBED3, EVA1C, IPO7, DIO3OS, OSBPL1A, SKP2, ENSG00000186940, ST3GAL1, ENSG00000283430, FAM131C, CIAO2A, ATL3, LAS1L,
SH3RF2, GTF2H2C, PRKCH, B4GALNT1, TCOF1, LCP1, NOL4L, ENSG00000279164, COA3, TDRKH, WDR24, SNORD15A, TRAJ22, DENND3-AS1, C19orf53, EHMT2, ENSG00000259132, CSPG5, ZNF234, ATP5PF, PHF13, ENSG00000231906, AP2B1, PDE6D, EHHADH,
C19orf44, BRF2, ADRA1B, DIAPH1, ENSG00000226200, GREM1, RN7SL3, AL133551.1, BRCA1, CACNB4, EMP1, MIR9-3HG, PDZD7, LGR6, PCSK6, MIR759, FBXO27, ENSG00000151067, ENSG00000272994, GRWD1, TIMM22, CD36, ZSCAN5A, MANF, LINC02552,
ABCC5, NCLN, C1QTNF4, WDFY2, LMNA, DNM2, NENF, ESYT2, PPP4R4, CSNK1G2, CLCN7, ASXL2, HOXC4, CABP1-DT, PPP1R14B, ZNF749, SHB, HAUS1, NT5C1A, MACROD1, CTNNB1, RBL1, SPMIP4, GNPTG, NPM1,
PDZD4, STK25, TOMM20L, NEAT1, CACNG5, SLC38A6, GADD45G, TGM2, SLC7A8, NEDD8-MDP1, NCALD, EXOSC4, INPP4B, ZSWIM8, RGS6, H3-3A, RPUSD4, MED12L, NGFR, ZFYVE26, CCNG2, GMPPB, AC074011.1, MRPS15, ERAL1,
GALC, PDLIM4, ZCCHC7, ENSG00000259712, ARHGEF4, BET1, SLC30A3, CORO2B, RNF152, PLPP2, PIGZ, ENSG00000259943, MIR583HG, CPSF4, LMX1B-DT, SAP30-DT, MIR3663, PIANP, ENSG00000260469, AC097372.1, AC103591.3, AL023881.1, HSD17B11, CDRT15P3, LINC00687,
RAD51B, C7orf25, ENSG00000272894, CPNE5, MRPL54, FOXL2NB, HSD11B1-AS1, AP005264.1, MIR548AL, ENSG00000215483, PRKRIP1, DNPH1, SYNDIG1L, AC002384.1, TMEM87A, AC022613.2, ZNF773, ZDHHC18, SLC4A8, BRD7, GGCX, PPP2R5B, LOC124902629, TRABD, RAB7A,
UTP3, RTN4RL1, ENSG00000260352, SCAF11, LINC02593, NEB, LINC01353, CCDC186, ENSG00000259424, TSSC4, ENSG00000230695, FMC1, TRABD2B, AJUBA, PAK2, SNX27, ENSG00000237705, UQCC3, NRXN2, ZCCHC4, SMG1P3, ARHGAP26, NOP14, IGF2BP2, ENSG00000219681,
HPCAL1, PSD3, CLN3, TNRC6B, CTHRC1, LOC388282, MYO3B-AS1, ENSG00000245526, CIB1, KRABD3, CAP1P2, MTARC2, DCAF17, DENND3, RPL37A-DT, ENSG00000279539, MLH1, USP35, ENSG00000230630, GSN, PGR, ZNF304, ENSG00000279692, IKZF3, STRA6,
ENSG00000251523, ZNF527, PCBP1-AS1, ESAM, MID1IP1, TBC1D8B, SETMAR, LINC02577, TBC1D31, STK11IP, HOXD9, SLC24A3, SNHG4, AC005523.1, HOXB5, CYP2C18, ENSG00000275674, NRIP3-DT, POU2F2, ENSG00000258925, MMP19, C1orf167, EPS15L1, RNU6-8, LOC112268252,
XPNPEP1, PKIB, SNX17, LTO1, GRM8, C19orf48P, ZNF230, SLC38A2, DIO3, SFSWAP, EYA2, ZNF599, RPS14, UBR2, CTNS, R3HCC1L, CYB561D1, MLPH, DIAPH1-AS1, AL592166.1, LBHD1, CCPG1, AC106789.1, EIF3H, SNORD84,
ZNF425, RELN, RAB3C, TP53BP2, DHRS7B, KAT2A, ENSG00000238045, PRCC, SPHK2, ENSG00000259404, UBE2H, ENSG00000272259, ENSG00000246250, ENSG00000224086, BSN-DT, RIMS2, RNVU1-15, CASC2, SNCA, LINC00574, RERE, BAG3, ARHGAP44, FOXJ2, SCAMP3,
ENSG00000274760, LOC105378333, DLX3, B4GALT4, ENSG00000260641, ENSG00000252868, WRNIP1, PRANCR, PLAAT1, NOG, ENSG00000206120, NRCAM, L3MBTL3, PTEN, ITGB2, FA2H, INKA2, RAP1GAP, ENSG00000243243, TGFBR3L, ZNF428, SDR39U1, PHLDB2, UFSP2, LOC124904890,
CDK5RAP1, CDC7, JAKMIP1-DT, UBA5, GMPS, RGMB-AS1, ENSG00000224579, PIGU, GFI1, ENSG00000163156, GORAB-AS1, ATAD1, MAPDA, NAV2, AC078820.1, TTC7B, SHISA8, BASP1-AS1, PSORS1C1, ROBO3, SYCE3, HNRNPAB, AC051619.8, BPNT1, FYRD1,
AP001267.4, ENSG00000267591, PNCK, TARID, LIG1, GABARAP, RN7SL521P, TTC13, CCDC88A, DDX55, SLC25A4, COX10, ENSG00000236352, ENSG00000266304, MLLT1, RPL32, TESC, CYB561D2, SDHAP2, LTBP2, ADCY1, RCN1, COPS5, KCTD15, GNG4,
IFIT1, ENSG00000205361, ZNF345, MACC1, RAD18, LINC02615, SLC35F2, SLC20A2, SNORA21, VWC2L, RAB39A, DOC2B, AGAP2, LINC02410, GNPTAB, TRAV29DV5, ENSG00000276609, FBXO43, CAST, SNORD55, RNU1-149P, SLC25A19, CSMD2, EPHA6, PSMD6,
AMFR, FAM47E, MAD2L1BP, MRPL24, ENSG00000230530, ZNF609, PKD1, TANC1, TRAM1, GOLGA7B-DT, SNHG1, RN7SKP18, TMEM170A, NNT, PADI2, AKNAD1, NRDE2, MIR375, HDAC9, SH3BGRL2, RPL39, TRBV8-1, NTNG2, KCNG1, RNA5SP22,
AC008572.1, ABCF2, ZNF341, ENSG00000261832, LEF1-AS1, DIRAS2, ZDHHC17, UBQLN4, LUCAT1, LOC124900414, ENSG00000233858, FZD3, ENSG00000259467, ILDR2, SFT2D2, ERGIC2, EXOC5, SNX9, TIMM13, KLHL41, FUT8, CYP51A1, NUDT12, COX19, MORF4L2,
CA13, SLC25A18, ALDH1L1, ABHD14A, MPP1, XPOT, TFB1M, PLPP4, ELMOD3, PAIP1, SESN1, ENSG00000257319, APCDD1, AL450468.2, HSPB9, SF3B3, CEP57L1, DOCK3, ZNF460-AS1, SUSD1, AC005342.1, CARNS1, CASC18, PTGES3L, MAN1C1,
ENSG00000235151, DTX4, ENSG00000276538, ZNF473-AS1, TGFA, COX7C, MT2A, ZNF268, MGAT5B, AC026401.1, CWH43, POMGNT1, ENSG00000225173, ENSG00000234692, SRSF2, CLTC, SLC15A1, ELFN2, CDH3, MSI1, ENSG00000231147, KLF6, ENSG00000241690, BTNL12P, ENSG00000280400,
PLPPR5, LRGUK, HOXB3, AC053503.5, AAGAB, DEGS2, ADRA2C, ZNF420, OPRL1, ENSG00000226968, ARID3C, TNK1, RNU5E-6P, AC006369.2, TRMT61A, ENSG00000280417, SKIDA1, ENSG00000253477, NOVA2, AC022778.1, CCDC97, SSTR2, LOC124902280, SRSF8, SRF,
STK4, CARS1, CALM1, IFT70A, PLEKHG6, AC098850.2, PKNOX2, NCOA5, MIR1260B, PPM1H, LRRC4B, CLDN10, ENSG00000234281, EFNA5, LUC7L3, LRSAM1, SLEAR, WASHC3, AGBL5-AS1, MIR942, HRH1, ZBTB40, HROB, GSTK1, TMEM160,
DPM2, ALG10B, IRF6, LYSMD2, RCAN2, RPL22L1, GRAP2, PSMC5, DPF1, AC106795.3, ZNF133, KPNA1, MMP11, BOD1L1, PRKCZ-DT, GPBP1, PTPRU, KIF20A, ENSG00000230821, ACSS3, ENSG00000281937, CCKBR, EHBP1, ENSG00000271949, PGRMC2,
MKLN1-AS, RNGTT, MIR210, ENOSF1, EMX2, WDR11-DT, NDUFAF6, ZNF691, PDX1, NKAIN2, RSPO1, IPO13, PIGO, TMEM94, AP001107.5, NAA38, AP2S1, LRATD1, IMPG1, GRK4, VPS13D, HDHD5-AS1, VXN, BTBD3-AS1, LINC02243,
MST1L, LAMC3, TMEM147, TNFAIP1, DPY19L2, DENND5B, PLEKHA4, KMT5B, MIR3666, AC093702.1, NCAM1-AS2, LNPEP, NKAIN1, AC142472.1, QTRT1, CRLF1, TAF6, AC007405.2, MARS1, CMTM3, POLK, AC002456.1, NR3C1, NDUFAF1, SPSB4,
RAP1B, ANKS1B, COPE, PRKD3-DT, BMF, ENSG00000253919, DACT3-AS1, CAPN15, RASGEF1B, TFEB, RDH5, PRAG1, LMF1, LOC105373876, DCTN5, LIAS, ERVK3-1, PHF21B, LIMA1, ENSG00000248925, RNU12, LPAR1, MTRF1L, ENSG00000277916, CCT5P1,
TMEM181, EPM2A, OR51T1, FAM169BP, ENSG00000259171, ID1, THOC1, DAB2, MINAR1, FNBP1L, ENSG00000254553, AC108142.1, MYZAP, ANKFN1, DNAJC11, ADD3-AS1, FEM1C, FAM131B, CHD5, TRMT2A, SGSM3, KBTBD8, EDEM2, ACTR5, SLC33A1,
SELL, PLBD1-AS1, AC068295.1, SYK, ENSG00000237352, PPFIA1, PSCA, RNA5SP158, ZNF398, PRSS12, ANKRD36, POMGNT2, COQ5, AC006482.1, RNA5SP152, MROH1, CDK5, SLC38A9, KIF3C, KIF13B, EPHA10, IWS1, C1QTNF1, SEC22B, FAM174B,
G6PC3, SIKE1, SHANK2, ZNF850, AC100791.2, ARHGEF10L, MIR3188, HMGN1, TRAF6, SLC22A4, ENSG00000258741, ENSG00000271918, WHR1, NFIA, AC116036.2, CNOT4, TMEM245, CIC, EYA1, RFPL2, TNNT1, ZNF529-AS1, KCTD20, SNORD58B, ANO2,
GMPR2, DRC9, MLLT10, C20orf141, PLAGL2, STMN3, ASNSD1, ENSG00000203804, MXRA8, RPP21, ATP6V0B, CALB2, NDUFAF5, PMS2P3, ANXA4, KRTAP5-5, ENSG00000233975, TAMM41, KMT2B, ANKRD52, SLC18A1, PLAC9P1, ENSG00000258325, DNAJC17, CDC42EP1,
HRAT17, RNF150, PUM1, CEMIP, DSTYK, GRID1-AS2, SMARCAL1, ATP12A, ENSG00000262001, LINC00466, RPL3, PLOD2, CLINT1, PABPC1, TRPM6, STAC3, PURG, MTX3, STAM-DT, USP34, IQGAP3, DACT1, BARX2, MIR212, PAX4,
ENSG00000177822, ZNF585A, ENSG00000178882, GPNMB, ENSG00000279065, NUDT8, MOV10L1, DDA1, C8orf44, CREB1, RBM27-POU4F3, INTS12, CPLX3, ENSG00000236153, FIS1, ADCY9, SMARCD2, PTPRD, MIR1915HG, RN7SK, ZFP28-DT, IMMP2L, SFTA3, TDRD7, NBPF1,
P2RX5-TAX1BP3, POLR2E, PITX2, DOCK2, HDHD5, AC084365.1, ZNF146, MROH5, SLC25A35, TOP3B, WNT7B, RPS20P28, MAFB, SUGCT, SMARCAD1, CNOT11, ENSG00000267022, ENSG00000274798, RCAN1, CDCA7L, NOXA1, CAPN1, CRISPLD2, PCNP, ABHD2,
CAMK1D, ENSG00000267561, C4orf51, SLC6A1, TENM2, ZBTB20, FLT3, SRSF9, AC015813.1, CFHR3, BZW1-AS1, SPIDR, ZFP14, ENSG00000277056, CXorf65, RNU6-951P, DTD1, ENSG00000229017, RNA5SP241, HMGA1, GDF7, DLL1, PRICKLE2-DT, RPL18, RPL12P12,
ENSG00000277599, ENSG00000267120, ANKUB1, ZMIZ2, KRTAP5-AS1, RDUR, ENSG00000184220, PDZRN3, AC068234.3, GXYLT2, OGFRL1, RTEL1, AGAP1, ZNF155, ALOX5, DCUN1D2, ENSG00000267375, IFI44L, TJP1, ZBED3-AS1, METTL1, R3HDM1, PHF21A, ENSG00000256825, ENSG00000267179,
ENSG00000283618, TRIM9, VRK2, RPH3AL, SETD5, DPCD, PBX1, GPR176, ZIC2, AC124276.1, NOXO1, HNRNPDL, DECR1, CBFA2T3, ENSG00000228340, HMGCS1, MAP2K4, ENSG00000227028, NAV2-AS5, OLFML2B, RSBN1, ENSG00000259702, SLC39A13, RILP, CCDC28A,
AC013762.1, ZNF219, AL513314.1, GVQW3, LEF1, LRP10, SNORA73A, ARMH4, TTI2, PRPF31, SH2D5, RPL34P1, AR, HIC1, ARAP3, CUX2, ALKAL2, ZCCHC9, PLEKHD1, PSMD11, DKK3, LRIG3, MIR1302-3, ADAMTS7, BIVM,
ZSCAN18, ZFYVE9, PLCL1, GDNF, SPOCK3, SAR1B, ACSL1, PPP1R16B, PSMD10, TBL1XR1, TRA2B, AC017002.1, PRCP, LOC107985792, ACHE, DUSP16, CEP295, PLCB3, MEIS3, ZBTB21, CDC20B, ENSG00000280277, FGFR1, RIC1, KIZ,
NMT1, SNRPE, ANXA2, MADCAM1, SLC38A11, CES5A, RPL5, TMEM108, ZNF169, CCND3, RPS25, HRK, ZFYVE1, ENSG00000174495, MYH9-DT, CPOX, ENSG00000248587, ENSG00000273512, LOC101929566, WNT3A, ALKBH3-AS1, KDM6A, ENSG00000177337, MCF2L2, ENSG00000224547,
MIR618, CDC6, JPX, MKRN2, PFDN1, WEE2P1, ANKRD63, FOLH1, COX16, AC004882.2, TMEM106C, PROKR1, ENSG00000272502, AP002478.2, ELAC2, ENSG00000277469, MPHOSPH6, RCAN3, AC022509.3, COL12A1, AC119427.1, UBE2Q2P1, TARS2, LMBRD2, SSU72,
ITGA3, NDUFV1-DT, MELTF-AS1, ZBTB11, LHFPL4, SCN4B, ZFYVE19, MRPL12, CCNI, ICE2, DBF4, CCDC163, RBMS1, RPL35A, RPS17, SMG7-AS1, CDK15, ENSG00000261863, SCP2, NUP188, ARHGAP22, VGLL3, PCDHB9, ENSG00000196295, KDELR1,
SIN3B, RBM33-DT, TRPC4AP, SLC16A4, ENSG00000200084, PSMD1, PDZD2, OSCAR, ZNF281, PRSS56, MDGA1, POLR1G, STK4-DT, OXTR, ENSG00000267110, WEE2-AS1, CLIP4, CYP24A1, C11orf71, CDK6, VGLL4, CCDC69, BANF1, STAU2, KMT5C,
UBAC1, AGFG1, LINC00937, COQ10A, ZNF702P, FBXO46, SMARCAD1-DT, DYNLL2, OTOP2, CWF19L2, RNU6-1028P, ATP5PO, CASC3, RPS8, KAZALD1, ENSG00000238287, LOC112268270, ENSG00000237637, NDNF, DDX39B-AS1, RNU4-86P, PDE2A-AS1, CORO7, NACAP2, ENSG00000244649,
ABI2, ZNF436, ENSG00000279602, FAM241B, EFEMP2, AC137590.2, CALCOCO2, FAM124A, SEPTIN5, KCNB1, DLL4, PLPP7, TONSL, EPHA7, REXO2, PRDM8, LINC01159, P2RX5, RPL17, UBL7-DT, PLXNB3, C1orf159, SHMT2, MIB2, ALDH1A3,
PUM2, LCA5L, RPS15AP29, ZNF221, ATE1, ENSG00000280537, BZW2, RAI14, FAM171A2, SPEF2, FAM13A, NR6A1, OSGEPL1, GUCY1A2, B3GALT2, ZNFX1, SF3B2, SAMD4B, SWT1, NCBP2AS2, BCL2L13, TACC3, RN7SKP235, THTPA, ANTKMT,
CCDC177, TRIM34, DDX39B, PROSER3, GTPBP3, ENSG00000280893, UBE2V1, SNORA9, CEP290, FOXD1, MADD, MRPS12, RUBCNL, LOC107986837, IQSEC1, KCNH5, RNVU1-6, MICALL1, WNK1, USP30, RPL7L1, VIPAS39, GRIN1, ZNF17, CREM,
AC005486.1, ESRP1, KCNJ6, SH3YL1, GNA11, RPS10, H3P32, AC108868.2, LPCAT3, HEY1, FKBP4, EDA, SLC4A2, TM2D2, IGDCC4, YLPM1, LCOR, AC007834.1, CLN6, IGF2BP3, TMEM253, MIR3180-5, ENSG00000267676, SAMD14, ZNF549,
POLR3A, SYT12, LRWD1, AC104187.1, LOC105372480, RNU6ATAC32P, RNF32-DT, HS3ST1, LINC02762, FASTK, CCDC150, BCL9L, GLI2, PCBP4, ENSG00000181222, AC079313.2, UNC5A, ZNF837, LRRC37B, RPS15A, TTC33, CREB3, MEGF8, WDR11, PDZD9,
LRRC37A7P, POLM, OPA3, TOX4, ENSG00000269476, CEP250, EMSY, ASXL3, NPDC1, CDC123, SLC25A48, BPHL, CCDC112, CCAR1, PGAM1P11, NR2F2, EAF2, HECTD2, GPKOW, ENTPD2, MIR4258, LOC101927344, ENSG00000263020, STARD6, UBC,
ANKRD13A, CENPB, LIMCH1, MAP2, UCK2, DYNLL1, FAM222A, GDI2, PPP2R3C, GDPD5, MPP4, SNX16, AC121757.1, DOCK11, YWHAE, UNC5B, HMGCL, TOR1AIP2, AGO4, MBLAC2, PROX1-AS1, CACNG7, ENSG00000278822, FAM120B, ENSG00000137843,
FRG1, TMEM259, L3MBTL1, RBL2, LOC105371773, LINC03057, FLJ33534, ENHO, REXO4, PEX3, NDUFB6, IRF5, ENSG00000204055, PHYHIPL, TGS1, AP5M1, EBF4, CBR4, MMP17, AC021188.1, ISLR2, FAM193B, ST7-OT4, RPL10A, AC096745.2,
RDH10-AS1, UQCC1, AL049648.1, TMEM59L, LINC02980, SH2B1, L3MBTL2, IGF2, ENSG00000232554, TUBA1C, COLEC12, ENSG00000229276, IFT74, SBSPON, ZBTB18, BOLA1, MRPS30, SEPTIN3, AC093523.1, SNX18, ENSG00000270477, RPL27, ENSG00000258623, MKRN3, NR4A2,
RBMS3, NPLOC4, WRAP53, ATXN10, POLR3E, AKAP6, NLK, SSBP3, MIR34C, SGF29, ZFTRAF1, ARHGAP18, BATF3, MCM4, RNU4ATAC, HRH2, H1-3, TOX2, PLEKHG5, ELOB, ENSG00000239523, CLDN12, SERBP1, FBXO9, ENSG00000156273,
CFAP58, SPRED2, ENSG00000224311, FOXO3, AL359710.1, MYOZ2, ADAMTS10, ENOX2, TM9SF4, GAS1RR, AL358790.1, AFAP1L2, BEGAIN, SMPD4BP, MMACHC, MIR7153, SV2C, PLCB2, CSNK1D, AC022201.2, ENSG00000251079, ZSCAN32, SLC37A1, ZMPSTE24, LLGL1,
AAK1, SLC38A3, DAPK3, PTK6, ZMAT5, TTBK1, ZNF891, RPS6KL1, SOX2-OT, CEP128, MLXIPL, AMN1, SCAMP1, HSD52, WAPL, MELTF, STON2, GIRGL, LSG1, LINC02168, AC012306.2, TRIQK, THRB, CDK5RAP2, KRTAP5-14P,
PTPA, CCDC171, ZC3H6, ZNF624, ENSG00000224806, SCAF4, ANAPC5, CD44, ENSG00000258981, DGKZ, ZNF8-DT, PARM1, AC084035.1, LINC02547, LINC02112, AL118522.1, MITD1, BICDL2, ENSG00000271192, ACTA2-AS1, GNG13, LCDR, MTR, PNMT, KPNB1,
CCDC18, POLR1HASP, FOXN3, MIR3613, LINC01547, DMTF1-AS1, ENSG00000244153, AC015802.4, ENSG00000258691, CNPY4, PTK2, TRIM5, ENSG00000206828, SORCS2, NUP93-DT, CACNA1D, MYO1D, ZNF283, RBM5, FMC1-LUC7L2, RPL7, FBXL19, ENSG00000225194, SMIM13, ZNF84,
ACIN1, MRPL32, BCORL1, ENSG00000228776, AC007491.1, PPP1R13L, ENSG00000279282, BRMS1L, PIGS, KDELR2, OVOL2, SUPT7L, NOTCH1, CABP7-DT, LRRC17, ARPP21, SH2D4A, GSX2, SMIM43, SLC12A8, AL033379.1, BPNT2, hsa-mir-423, NBAS, PMEPA1,
RPS26, GPRC5C, LOC124902076, NCMAP, AC003092.1, LRRC71, USP27X, ENSG00000257327, USP2, CDKN1A, MRGPRF-AS1, ELP6, MYL3, TPM1, ENSG00000255672, PDPR2P, ZSCAN5A-AS1, CHST11, PAMR1, ZBTB5, EIF3D, AC245187.2, ZMYM1, GNG2, ACP3,
PTGES3L-AARSD1, ELOVL3, LINC01748, MVB12A, SERPINI1, RPL9, HMBOX1, PIDD1, TRAPPC8, CFAP418, RPS27A, H2AC21, GATM, KRT7, CR2, ENSG00000279840, LOC105369885, STK33, RNU2-49P, PIPOX, RNF14, RPL31P6, HDGF, PELO-AS1, PASK,
ENSG00000282033, ZNF274, RNMT, GAB2, EGLN3, KIF1A, ENSG00000262879, SLC25A26, TTC4, ZFAS1, AC010735.2, CTSF, ENSG00000251604, AL356859.1, PLS1, TFPT, ENSG00000246095, FAM110A, TRPV4, ZNF500, AL645608.8, RAPGEF5, SREK1, ZNF217, TMEM218,
MC5R, LOC124900206, FTO, CHSY1, AP3S2, PUS3, RNF114, ASPHD2, KANSL1, CRACR2A, AL139384.2, SNORA7A, SGCD, LYSMD3, ENSG00000213160, MIR4295, NIPAL2, BRMS1, RNU6-566P, ANO7, APLP1, B3GLCT, FMNL2, CEP170, ARHGAP21,
VPS37D, C1QTNF1-AS1, PACRG, ENSG00000234784, ENSG00000276412, GOLPH3L, ATOH8, SLCO4A1, ATG12, LAMP1, LRRC4, NLRC5, ENSG00000277142, FAM241A, KCTD17, EMX1, ENSG00000253227, ATP5F1A, H1-9P, ARV1, GTF2H1, TNPO2, AC092810.3, ENSG00000272438, ARHGAP17,
AC004053.1, LINC01607, LINC02453, MANCR, ATF6, TMCC3, ZNF474, CDH22, VWA5B2, JCAD, ENSG00000273112, LINC02944, ENSG00000255267, PRPF4, RHOQ, SMIM1, ZNF691-DT, FOXL2, SHISAL2A, MIR7-3, FGF14, FAM107B, AUP1, ALKBH8, LGMN,
MPHOSPH10P1, SMCO4, AL024474.2, ALKAL1, KIAA1217, C16orf86, LRRC8C, CNN3, AMIGO1, MIR550A1, TYW2, MUL1, RPGRIP1, TMEM178A, HM13, ZNF790, ILKAP, ANKRD22, ODAD1, SRSF12, BAIAP3, AC091820.2, AL049812.2, RPIA, ENSG00000234193,
CHM, LINC01116, MYRIP, NHLRC2, MBTD1, SGPP2, ODAD2, SKIC3, FANCG, CRCP, GBP3, LSAMP, CFAP299, LINC01275, NMT2
